Gene set: PMC6604319-13072 2019 278 MOESM3 ESM.xlsx-GSEA TET2-Unnamed 4 TET2
Species: Homo sapiens
Database: Enrichr library Rummagene transcription factors
Study: PMC6604319
Set type: gene sets mined from supplementary tables of open-access papers
Resource: https://rummagene.com/

Genes (61):
ATF4, CEBPB, ELOB, EP300, CREB3L3, DDIT3, NOTCH1, KLF2, UBC, ARNT, ATF6B, RBPJ, ATF6, RBX1, EGLN1, TP53, UBB, SIRT2, TAF1L, HSF4, GCN1, MAPK7, MBTPS2, ELOC, MUC1,
CREBBP, CA9, CITED2, LIMD1, BACH1, UBA52, SESN2, HSF2, HSPA5, RPS27A, BAG3, INO80, VHL, CUL2, JUN, SIN3A, NCK1, HSPA1A, CHEK1, EGLN2, HIF1A, VEGFA, DNAJB1, TAF1, STOX1,
NCK2, CREB3L1, HIF1AN, HMOX1, NFE2L2, HSF1, CHD6, HIGD1A, TMBIM6, ATF3, NEDD4
